Variola virus hypothetical protein (gene: K7L)
Homo sapiens, Enrichr library Virus-Host PPI P-HIPSTer 2020

Set type: human proteins that interact, or are predicted to interact, with a virus or viral protein
Resource: http://phipster.org/

Genes (47):
AP2A1, APP, ARHGEF4, ARRB2, ATM, BAG3, BRCA1, CDK2, CSNK2A1, ELAVL1, EP300, EPB41, EZR, FN1, GRB2, GSK3B, HSPA5, ISG15, KIR3DS1, LILRB2, MSN, NEDD8, OASL, PFAS, PTK2,
RAD23B, RPS27A, SFN, SQSTM1, SRC, STAT1, STAT3, SUMO1, SUMO2, SUMO3, TARS1, TRIB3, TRIM28, UBB, UBC, UBD, YWHAB, YWHAE, YWHAG, YWHAH, YWHAQ, YWHAZ
